nuclear inner membrane
Mus musculus, miEAA, miRPathDB GO Cellular component mature

microRNAs (2):
- mmu-miR-450b-5p
- mmu-miR-33-5p
